# P4.pp

Organism: Caenorhabditis elegans
Source: Alliance of Genome Resources curated wild-type expression

Posterior daughter cell of P4.p, fuses into postembryonic large hypodermal syncytium in hermaphrodite.

Genes expressed here (22):
- alx-1 (Apoptosis-linked gene 2-interacting protein X 1): (Nematoda Life Stage, in situ reporter) PMID:16236769
- chw-1 (CHp/Wrch Rho-like protein homolog): (L4 larva Ce, in situ reporter) PMID:26208319; (L3 larva Ce, in situ reporter) PMID:26208319
- cki-2 (Cyclin-dependent kinase inhibitor domain-containing protein): (Nematoda Life Stage, in situ reporter) PMID:19597327
- daf-12 (Nuclear hormone receptor HR3;Nuclear hormone receptor family member daf-12): (Nematoda Life Stage, in situ reporter) PMID:10859169
- ddb-1 (DNA damage-binding protein 1): (Nematoda Life Stage, in situ reporter) PMID:17145765
- ect-2 (Protein ECT2): (Nematoda Life Stage, in situ reporter) PMID:16170304
- eff-1 (Protein kinase domain-containing protein): (Nematoda Life Stage, in situ reporter) PMID:12502736
- egl-18 (Putative transcription factor egl-18): (Nematoda Life Stage, in situ reporter) PMID:14975731; (Nematoda Life Stage, in situ reporter) PMID:12399309
- eor-1 (C2H2-type domain-containing protein;Zinc finger protein): (Nematoda Life Stage, in situ reporter) PMID:12130541
- eor-2 (EOR-2): (Nematoda Life Stage, in situ reporter) PMID:12130541
- eps-8 (SAM domain-containing protein;SH3 domain-containing protein): (Nematoda Life Stage, in situ reporter) PMID:16688213
- let-765 (Protein strawberry notch homolog): (Nematoda Life Stage, in situ reporter) PMID:20230814
- lin-12 (lin-12/Notch intracellular domain): (Nematoda Life Stage, in situ reporter) PMID:8647389; (Nematoda Life Stage, in situ reporter) PMID:9671583
- lin-36 (Protein lin-36): (Nematoda Life Stage, in situ reporter) PMID:10393123
- nhr-57 (Nuclear hormone receptor family member nhr-57): (Nematoda Life Stage, in situ reporter) PMID:31126994
- nlp-26 (Neuropeptide-Like Protein): (L2 larva Ce, in situ reporter) PMID:32439759; (L3 larva Ce, in situ reporter) PMID:32439759
- plx-1 (Sema domain-containing protein): (Nematoda Life Stage, in situ reporter) PMID:15936335; (Nematoda Life Stage, in situ reporter) PMID:11959816
- sel-2 (Putative neurobeachin homolog): (Nematoda Life Stage, in situ reporter) PMID:17215302
- smp-1 (Sema domain-containing protein;Semaphorin-1A): (Nematoda Life Stage, in situ reporter) PMID:15936335
- sur-2 (Mediator of RNA polymerase II transcription subunit 23): (Nematoda Life Stage, in situ reporter) PMID:7557379
- vang-1 (Vang-like protein): (Nematoda Life Stage, in situ reporter) PMID:18724937
- vav-1 (Protein vav;Protein vav-1): (Nematoda Life Stage, in situ reporter) PMID:16239437

Identifier: WBbt:0004149
Parent terms: is a hyp7 precursor cell
